Organism: Homo sapiens
Source: Harmonizome dataset HMDB Metabolites of Enzymes
Set type: metabolite
Association: protein-metabolite associations by manual literature curation
Measurement: association by literature curation

Genes (34):
MGLL LPL CD36 CEL MOGAT3 CPT2 PNLIPRP1 PNLIP MOGAT2 APOA1 LIPA LIPG APOC3 LIPF PNLIPRP2 CPT1A PNPLA3 APOA4 DGAT2 CETP APOE APOB DGAT1 LIPC SLC27A1
PNPLA4 PLB1 LIPE MOGAT1 CPT1B P4HB CES1 MTTP APOA5

Set: TG(20:3(5Z,8Z,11Z)/20:4(5Z,8Z,11Z,14Z)/18:4(6Z,9Z,12Z,15Z))
Link: http://www.hmdb.ca/metabolites/HMDB51223
